GO term: regulation of T-helper 1 cell differentiation
Species: Canis lupus familiaris
Database: Gene Ontology annotations
Description: Any process that modulates the frequency, rate or extent of T-helper 1 cell differentiation.
Identifier: GO:0045625
Parent terms: is a regulation of immune effector process; is a regulation of T-helper 1 type immune response; is a regulation of T-helper cell differentiation
Regulates: regulates T-helper 1 cell differentiation
Child terms with annotated genes: negative regulation of T-helper 1 cell differentiation (1); positive regulation of T-helper 1 cell differentiation (2)
Aspect: biological process
Evidence codes: IBA biological aspect of ancestor; IEA electronic annotation

Genes annotated directly (1):
- IL27 (interleukin 27): involved in, IBA; IEA

Further genes annotated to more specific terms (3):
- SOCS5 (suppressor of cytokine signaling 5)
- ANXA1 (annexin A1)
- ASCL2 (achaete-scute family bHLH transcription factor 2)
